Organism: Mus musculus
Source: ChIP-Atlas target genes
Method: ChIP-seq peaks within 1 kb of the transcription start site, averaged over public experiments; at most 1,000 genes are listed

Genes ranked by mean peak score (999):
Chtop Prkcsh Odad3 Tra2b Ywhae Elob Eif4g2 Hnrnpd Mcm5 Epc1 Srsf3 Cirbp Phf8 Son Gart Mrpl52 Raf1 C1d Zc3h6 Bscl2 Fem1a Cox20 Ppia Tas2r134 Bzw2
Ankmy2 Rtn3 Mcmbp Inip Gnl3l Zfp207 Zfp821 Yy1 Haus1 Atp5f1a Ddx5 Nelfa Sfswap Zbtb40 Prpsap1 Pcf11 Tmem242 Rbm3 Pabpc4 Nol6 Usp38 Phb2 Emg1 Mtch2 Hnrnpa2b1
Zfp143 Bex2 Rel Slmap Srsf2 Sfpq Phf5a Aco2 Rbm39 Arl10 Sf3b1 Cdk5rap2 Hnrnpm Tubd1 Rps6kb1 Tmem80 Deaf1 Rbm12 Cpne1 Trir Slx4ip Mkks Kdm3a Mrgpra2a Dnajc7
Clk1 Angel2 Lsm6 Zpbp Csnk1a1 Med13 Fyco1 Jun Zfp319 Usb1 Dedd Irx3 Dbn1 Lyzl1 Syncrip Dlgap4 Kat6a Pcbp1 Ctcf Erdr1x Rpl27 Map3k7 Desi2 Morf4l1 Phc3
Tmem176b Tmem176a Tmem101 Eif1b Srrm2 Crk Akap8 H2-T22 Gm6034 Srrt Mfsd11 Oxr1 Gtf3c6 Ddx17 Ccnl2 Tollip Rpf2 Clk4 BC049762 Wdr18 Nat10 Kat7 Wipf2 Trappc2b Arid4a
Hcfc1 Ppp2ca Spc24 Ogt Sspn Hacd2 Psmb5 Hmgb1 Dhx15 Ubald2 Rdh10 Slirp Nrp Alkbh1 Cenpu Crkl Oxgr1 Ccdc174 Hnrnpa1 Cbx5 Mrgpra2b Knl1 Usf2 Rprd2 Sf3b4
Mrfap1 Papln Ndrg3 Siah3 Hcn3 Ndufs2 Ip6k2 Slc36a4 Pnrc2 Lrrc4b Tmem256 Nlgn2 Nme1 Trim8 Fa2h Zc3h11a Zbed6 Zfp871 Ramac Hnrnph1 Usp7 Cep135 Zc3h4 Tpgs1 Pcif1
Nsf Eif4h Rffl Hfm1 Ccnl1 Cox8a Dhps Cemip Ppm1m Srcap Dchs1 Zfp868 AW146154 Tor1aip2 Tor1aip1 Cnot11 Psmb1 Alox5ap Ctnnb1 Rbm4 Rsrc2 Kntc1 Ing4 Fam234b Gpbp1l1
Rab1a Txndc15 Gtf2b Rmi1 Hnrnpk Pias2 Zmynd8 9430015G10Rik U2surp Rad1 Brix1 Ap3d1 Uqcrc1 Ap1g1 Psmc2 Drap1 AI837181 Rbm5 Fut10 Nr3c1 Fgf18 Tmem223 Asmt Mfsd6l Prickle2
Arf2 Eif3e Ccdc167 Txnip Ube2s Pafah1b1 Hnrnpc Rad23a Ndufs7 Atad2 Aars1 U2af1 Pick1 Miga2 Psmd7 Casc3 Wnt10b Nedd8 Gmpr2 Yod1 Cacybp Arhgdia Sde2 Gabpb2 Wsb1
Srsf5 Phf14 Slc66a2 Cnot1 Arfgap2 Ube2v1 Frem3 Ythdc1 Egf Ccdc124 Safb2 Safb Chd8 Ces2a Arf1 Rdm1 Mrpl35 Stag2 Actr8 Smg8 Zfp608 Zbtb46 Ndufb5 Mrpl47 Gigyf2
Vegfa Dcc Cpsf1 Ociad1 Islr Prpf38a Orc1 Arglu1 Zfp532 Sap30bp Recql5 Rnf181 Rfx3 Med30 Hexim2 Tmem94 Ccar1 Nrbp1 Eef1a1 Oxct1 Usp31 Pemt Ints10 Zhx2 Rcl1
Celf1 Kansl3 Hdac1 Lgalsl Dffb Cep104 Srek1 Txnl4b Dhx38 Acot2 Ptbp1 Mpdu1 Cradd Smarcd2 Rchy1 Srsf6 Zbtb11 Gpsm1 Ccp110 Tmem138 Cyb561a3 Ppp1r21 Krcc1 Fnta Fbxo47
Ddx41 Rbm48 R3hdm2 Pex1 Tomm20 Rbm25 N4bp2l2 Usp5 Cdca3 Jup Prkab2 Unk Med27 Clpb Banp Tcte2 Afdn Snx27 Ncdn AU040320 Pfdn2 Nit1 Snx17 Eps15 Eif2b4
Slc25a20 Pafah2 Ppp1r15b Oaz1 Sorbs2 Zbtb37 Gm10267 Ndufs3 Kbtbd4 Endov Clcn4 Lingo1 Krt19 Sppl2b Lsm7 Zfp524 Fiz1 Herpud1 Dhx8 Shisa5 Lrrc8b Pramel51 Smc3 Kcnj16 Eapp
Adam10 Usp53 Gtf2h4 Ube2f Scn4a Mrpl24 Ppp6r3 Gbx2 Stau2 Tex14 H2-T10 Armcx6 Calcoco1 Hycc1 Vstm5 Dnlz Cdkl2 Naa60 Akap8l Tfpt Prpf31 Zcchc8 Rangap1 Lratd1 Ip6k1
Smim30 Rrm1 Prpsap2 Lrch3 Sh3gl2 Trappc4 Rps25 Mark4 Chmp4b Trip4 Tceal8 Nbr1 Brca1 Gtf3c3 Caml Bcl9l Ifit3b Tat Krtap6-1 Gnb1l Ifrd2 Psmd11 Ube2d3 St3gal2 Srsf7
Pmp22 Cntrl Ppp4r3b Zscan22 Map7 Wfdc5 Slc23a2 Gpr155 Nectin4 Ppp1r3f Trak1 Nfyc Yipf2 Timm29 Tatdn3 Nsl1 Dnajc30 Bud23 Atrx Tango6 Hsd3b3 Fbxo48 Drg2 Ube2g1 Kansl1
Creld2 Alg12 Ctps1 Ccnj Afg1l Rbm4b Ints9 Hmbox1 Tnrc6a Baiap3 Ddx23 Taf3 Nfkb1 Rlim Tti1 Rprd1b Tma16 Atp5mc1 Acsf3 Ilf3 Ppp1r8 Usp10 Tmem131 Hapstr1 Rag1
Map3k5 Capza1 Nupr1 Map2k5 Themis3 Fam24b Hnrnpa3 Ampd3 Actrt3 Pnisr Tbc1d30 Mrps7 Kif22 Gga3 Tmem17 Dgcr6 Dusp12 Zmym5 Mterf4 Psmd3 Olig2 Ddx39b Angel1 Necap1 Acyp2
Mrpl3 Zfp961 Ubr1 Cnot10 Agps Aktip Fam168a Kmt5c Reep1 Mkln1 B4galt7 Drc8 Taco1 Wtap Pmpcb Asb8 Tsga10 Ppil3 Nif3l1 Pwwp2a Aars2 Hdac4 Cep95 Mmachc Ccdc163
Tomm40l Apoa2 Prdm15 Epb41l1 Prcc Dffa Deptor Ttll11 Ncln Pcm1 Srsf1 Myo5b Ttyh1 Mff Sft2d2 Olfm2 Shld1 Zmym2 Kdsr Trafd1 Sema6b Gpatch8 Atp5mc3 Mdm4 Dars2
Kbtbd8 Tll1 Wdr33 Bmpr1b Cops6 BC005537 Oxa1l Acp1 Kif21a Gm7609 Tecrl Pspc1 Wwox Mrpl30 Mitd1 Rrp15 Gtpbp2 Tsnaxip1 Ranbp10 Brd4 N4bp1 Trmt2a Sumo2 Ranbp1 Mpc2
Dcaf6 Ogdh Serinc4 Hypk Skic2 Nelfe Slc12a9 Smarcal1 Pcid2 Cul4a Trpm4 Hrc Snx1 Bod1 Nyap2 Miga1 Xylb Arid1a Zbtb6 Nsfl1c Hcn1 Gspt1 Rsbn1l Atxn2l Cant1
Acadl Mrpl1 Kirrel3 Slc17a5 Mtf2 Usp43 Ubiad1 Tial1 Nudcd3 Sarnp Ormdl2 Sart1 Tmem191 Scg3 Rab18 Plekhs1 Fam135a Wdr46 Pfdn6 Dnajb6 Nmt1 Stx16 Ncapd2 Mrpl51 Frmd4a
Mrpl44 Gm51425 Adar Tmem115 Aurkb Mitf Chchd1 Wdpcp Mdh1 Vps33a Naa15 Sf3a1 Ccdc157 Fbxo21 Bmp1 Tfeb Sdhaf3 Podxl2 Nvl Top1 Crebl2 Pdlim5 Nfe2l1 Crtc1 Dus1l
Tbc1d2 Tab1 Ndufs4 Nudcd1 Eny2 Gbp2 Vcpip1 Nfyb Klf7 Eif3f Akap13 Mtg1 Limk2 Farp1 Samd1 Dhx36 Ilf2 Tbc1d14 Mef2d Hnrnpul1 Fbxw8 Celsr2 Ist1 Rdh14 Rcc1l
Asb2 Ube2k Smim14 Smim11 Rhbdd3 Ewsr1 Lars2 Ccnd3 Chek1 Ap2m1 Epb41l4b Cc2d1b Zfp638 Serbp1 Phb1 Elavl2 Ptprs Fadd Sfi1 Rgl2 Phf12 Rps27rt Rab13 Ddx20 Coq9
Ciapin1 Ptbp2 Stx18 Srp68 Prr14 Apc2 U2af2 Cuedc2 Sgsm3 Hsph1 Gm5165 Ep300 Sympk Rfx4 Foxa3 Triml2 Myl6 Slc22a23 Naa38 Cyb5d1 Ap4e1 Zcwpw1 Mgat4b Mepce Rnf152
Ppfia1 Sugp2 Armc6 Oard1 Nfya Wdr53 Prmt5 Nexmif Fbxo45 Dyrk1a Anapc7 Nup35 Gatad2a Rps29 Ddx6 Acp2 Vdac2 Ndufa3 Cfap36 Snrnp200 1810024B03Rik Dek Pip4k2b Katnb1 Pigo
Nars1 Arap1 Zfp445 Vps50 Tsen54 Ranbp2 Med25 Ino80e Hirip3 Caskin2 Rab3gap1 Dtx1 Trappc6b Rab29 Chfr Abca8b Slx1b Bola2 Armc8 Ube2j2 B4galt3 Sharpin Pias3 Maf1 Usp48
Snap47 Jmjd4 Smyd4 Rpa1 Prss40 Gse1 Zfp866 Rab22a Ftl1 Snx5 Rmnd1 Mgme1 Dcph1 Sltm Ankrd50 Hmgxb4 B9d1 Rbm8a Itga2 Egln2 Cpeb4 Cyld Tns1 Rufy4 Nipbl
Pla2g6 Gramd2b Ahi1 Kpna6 Ctnnd1 Ptpn5 Hdac9 Ephx4 Xrcc1 Pinlyp 2610008E11Rik Mmadhc Ate1 Gsk3a Xab2 Pet100 Mrpl34 Clcn3 Abhd8 Zfp106 Slc38a12 Thpo Rpgrip1l Nat9 Fto
Pnn Cox6a1 Cds1 Fam204a Setd7 Zfx Rttn Zwilch Rpl4 Uba3 Eif2b5 Pgs1 Usp16 Setd6 Tob1 Mrps10 Ttc14 Ier5l Rfwd3 Vamp2 Natd1 Itm2b Pnkd Aamp Sbk1
Mrpl21 Ighmbp2 Serinc2 Psmb6 Timm17a Rac1 M6pr Efemp2 Agbl5 Sart3 Lemd3 Ddhd2 Pcmt1 Lats1 Rundc3b Fabp6 Cmtm4 Tubgcp5 Nol11 Sncaip Dlgap1 Dcp1a Ncam1 Tjp3 Sirt2
Nfkbib Fdxacb1 Cfap68 Tomm70a Nasp Mtmr10 Rps27a Or5k1 Clhc1 Lcorl Ndufaf1 Atp5me Os9 Unc50 Coa5 Slc39a9 Erh Eps8 Klhdc4 Zcwpw2 Ttc17 Septin9 Pex3 Azi2 Adat2
Rad54l2 Map3k4 Galnt14 Ensa Klhl20 Ahdc1 Lrba H2bc12 H2ac12 Dph6 Myl3 Hectd2 Cdk5rap1 Tbck Hnrnpdl Aimp1 Trmt10b Opa1 Kif2c Wdr19 Dpagt1 Dido1 Hsf1 Fhit Bop1
Zfp784 Mgat4a Zfp740 Uqcrb Ramacl Apba1 Wdr75 Phf13 Polb P4ha3 Med23 Gopc Fam241b Tm7sf3 Prr36 Or4g7 Sdccag8 Cep170 Fnbp4 Lin7c Phactr4 H4c12 Frg1 Cdkn1b Bbs1
Ppp6r2 Nrf1 Sema6c Il17rd Timm22 Spata24 Rbm26 Gmeb2 Dnajc8 Atp5if1 Usp3 Xtbd1 Dync1i2 Cipc Fmn1 Pelp1 Sf3b2 Hnrnpf Hbs1l Ehd3 Abhd17a Nup93 Vhl Kremen1 Med6
Ldah Exd2 Ppp2r2a Nipal3 Gpbp1 Wwc1 Dpep2 Diaph1 Ano7 Nmnat1 Mast4 Lzic Ddx1 Ccdc142 Samd4b Gmfg Dgcr2 Dynlt2a2 Dynlt2a3 Git2 Ubn1 Glyr1 Kmt2e Ranbp3

Factor: Msl2 (MSL complex subunit 2)
